Organism: Homo sapiens
Source: Harmonizome dataset COSMIC Cell Line Gene Mutation Profiles
Set type: cell line
Association: gene-cell line associations by mutation of gene in cell line
Measurement: gene mutation by data aggregation

Genes (322):
AACS, AARSD1, ABCA3, ACAD10, ACADVL, ACSM4, ACTRT3, ADAM19, ADGRL2, AHDC1, ALG11, ALMS1, AMOTL2, AMZ2, ANKRD12, ANKRD30A, AP5Z1, APC, APOBR, APOM, ARHGEF12, ARHGEF4, ARVCF, ATP13A4, ATP7B,
ATP9B, BCOR, BMP2, BMS1, BOC, BTBD9, C1QC, C5, CABIN1, CASC3, CASP9, CCDC12, CCDC17, CCDC90B, CD19, CD244, CDC42BPA, CDC6, CDHR3, CDRT15L2, CEP164, CEP83, CERT1, CES3, CFTR,
CHL1, CIDEA, CLASP2, CLDND1, CLPS, CMAHP, CNKSR1, CNOT3, COG6, COL16A1, COL21A1, COL4A3, COL5A1, COL7A1, CORIN, CRHR1, CSMD1, CTSW, CYP27B1, CYP2A6, DALRD3, DCTN1, DCTN4, DEGS1, DERA,
DIMT1, DKK1, DLD, DLEC1, DNAH1, DNAH17, DSG4, DTHD1, DUS3L, DUSP19, EDAR, EFCAB6, EIF2A, EIF2S1, ELFN1, ELP1, ENG, EOGT, EPB41L1, EPX, ERBIN, ERCC5, EXOSC4, EXPH5, FAM111A,
FAM135B, FAM3D, FANCD2, FAT3, FBN3, FCGRT, FIZ1, FOXK1, FREM2, FRG1, FRYL, GARNL3, GDF3, GFUS, GLI1, GLI3, GLI4, GNAL, GNRH1, GPR153, H2AC7, HGD, HGS, HGSNAT, HHLA2,
HLA-B, HLA-C, HMGCS2, HNRNPU, HOXB7, IFNL2, IFT122, IGSF10, IRAK3, ITPR1, JAK2, KCNJ5, KIAA1671, KIF7, KLK3, KMT2D, KRT39, KRT40, KRTAP26-1, LAMA5, LCE1F, LRRC37A3, LRRC8C, LY6G6D, MACF1,
MADD, MAN2B2, MAP3K5, MAP3K7, MARS1, MCC, MCM3AP, MEFV, MEGF8, MGLL, MINDY1, MRPS31, MRS2, MSMO1, MTCL2, MTMR10, MUC4, MYO18B, MYO1E, NBEAL2, NCAM2, NCOA6, NCOR1, NKX2-4, NLRP10,
NLRP7, NR3C2, NUFIP1, NUMA1, OBSL1, OCIAD1, OLR1, OPA1, OPTN, OR5D13, OR7A5, OSBP2, OSGEP, OTOF, OTOP1, P4HB, PAK5, PASK, PCDHB4, PCM1, PCSK2, PCSK6, PDCD4, PDK2, PDPN,
PHF3, PIK3R3, PLA1A, PLEKHA6, PLEKHG5, POLE, POLRMT, PRF1, PRKCE, PTGES3L-AARSD1, PTPN7, PTPN9, PTPRO, PWP2, PXYLP1, PYCR2, PYGB, RAB33B, RAP1GAP, RARRES1, RASA3, RBM28, RBMX, RGR, RINL,
RIPK4, RNF145, RNF207, RPL32, RPL7, SCN11A, SDK2, SENP7, SEPTIN9, SGSH, SGSM2, SHTN1, SLA, SLC25A37, SLC26A3, SLC36A3, SLC4A5, SLC4A7, SLC7A2, SLITRK5, SLMAP, SMO, SNED1, SNX21, SOHLH2,
SPAG17, SPEF2, SPINT1, SQOR, SRGAP2, SSC5D, ST8SIA3, STK25, STN1, STRA6, SULT1C2, SYNE1, SYNJ2, TACC2, TAP2, TAS2R13, TBX15, TCIRG1, TEAD3, TECTA, TET2, TFB2M, TGOLN2, THAP10, THNSL2,
TIA1, TMEM132A, TMEM132C, TMEM184C, TMEM200C, TMEM79, TNRC6A, TNXB, TOR3A, TP53, TP63, TRIM14, TRIM17, TRIOBP, TRMT9B, TTC12, TTC39A, TTN, TTYH1, TUBGCP4, TUBGCP6, TXNRD3, UBE4A, UNC45A, UNC5B,
UNC5D, USH2A, USP17L2, USP44, VCAN, VPS13B, VWF, WDR73, WHAMM, YEATS2, ZDHHC5, ZFHX2, ZFHX4, ZNF229, ZNF251, ZNF324, ZNF568, ZNF638, ZNF703, ZNF737, ZPBP2, ZSCAN5A

Set: HEL
Human erythroleukemia, established from the peripheral blood of a 30-year-old man with erythroleukemia (AML M6) in relapse (after treatment for Hodgkin's disease) in 1980; cells were described to be capable of spontaneous and induced globin synthesis. (BRENDA Tissue and Enzyme Source Ontology, BTO_0000565)
